Set: cellular response to unfolded protein
Species: Homo sapiens
Database: Harmonizome dataset GO Biological Process Annotations 2023
Description: Any process that results in a change in state or activity of a cell (in terms of movement, secretion, enzyme production, gene expression, etc.) as a result of an unfolded protein stimulus. (Gene Ontology, GO_0034620)
Link: http://amigo.geneontology.org/amigo/term/GO_0034620
Set type: biological process
Association: gene-biological process associations from curated gene annotations
Measurement: association by literature curation

Genes (18):
- ABCB10 (ATP binding cassette subfamily B member 10)
- BAG3 (BAG cochaperone 3)
- BAK1 (BCL2 antagonist/killer 1)
- BAX (BCL2 associated X, apoptosis regulator)
- DAB2IP (DAB2 interacting protein)
- DAXX (death domain associated protein)
- ERN1 (endoplasmic reticulum to nucleus signaling 1)
- HSF1 (heat shock transcription factor 1)
- HSPA1A (heat shock protein family A (Hsp70) member 1A)
- HSPB8 (heat shock protein family B (small) member 8)
- HSPD1 (heat shock protein family D (Hsp60) member 1)
- OPTN (optineurin)
- PACRG (parkin coregulated)
- PRKN (parkin RBR E3 ubiquitin protein ligase)
- PTPN1 (protein tyrosine phosphatase non-receptor type 1)
- RHBDD1 (rhomboid domain containing 1)
- TM7SF3 (transmembrane 7 superfamily member 3)
- TMBIM6 (transmembrane BAX inhibitor motif containing 6)
